Organism: Xenopus tropicalis
Source: Alliance of Genome Resources disease annotations
Evidence codes: IEA electronic annotation

Associated genes (26):
- LOC100495065 (myosin-3): implicated via orthology, IEA based on Mhc (Dme)
- LOC100493121 (myosin-4): implicated via orthology, IEA based on Mhc (Dme)
- LOC100495212 (myosin-4-like): implicated via orthology, IEA based on Mhc (Dme)
- map2k6 (mitogen-activated protein kinase kinase 6): implicated via orthology, IEA based on MAP2K6 (Hsa)
- des (desmin, gene 1): implicated via orthology, IEA based on DES (Hsa)
- myl3 (myosin light chain 3): implicated via orthology, IEA based on MYL3 (Hsa)
- myh7b (myosin, heavy chain 7B, cardiac muscle, beta): implicated via orthology, IEA based on Mhc (Dme)
- myh4l (myosin heavy chain 4 like): implicated via orthology, IEA based on Mhc (Dme)
- myh2 (myosin, heavy chain 2, skeletal muscle, adult): implicated via orthology, IEA based on Mhc (Dme)
- myh8 (myosin, heavy chain 8, skeletal muscle, perinatal): implicated via orthology, IEA based on Mhc (Dme)
- LOC101730386 (myosin-4-like): implicated via orthology, IEA based on Mhc (Dme)
- LOC100485637 (myosin-7): implicated via orthology, IEA based on Mhc (Dme)
- ccn2 (cellular communication network factor 2): marker via orthology, IEA based on Ccn2 (Rno)
- mypn (myopalladin): implicated via orthology, IEA based on Mypn (Mmu)
- tnni3 (troponin I3, cardiac type): implicated via orthology, IEA based on TNNI3 (Hsa), Tnni3 (Mmu)
- wrn (Werner syndrome, RecQ helicase-like): marker via orthology, IEA based on WRN (Hsa)
- myh3 (myosin, heavy chain 3, skeletal muscle, embryonic): implicated via orthology, IEA based on Mhc (Dme)
- myh4 (myosin, heavy chain 4, skeletal muscle): implicated via orthology, IEA based on Mhc (Dme)
- scd (stearoyl-CoA desaturase (delta-9-desaturase)): implicated via orthology, IEA based on Desat1 (Dme)
- myh15 (myosin heavy chain 15): implicated via orthology, IEA based on Mhc (Dme)
- LOC100495968 (myosin-4): implicated via orthology, IEA based on Mhc (Dme)
- myh13 (myosin, heavy chain 13, skeletal muscle): implicated via orthology, IEA based on Mhc (Dme)
- myh7l (myosin, heavy chain 7, cardiac muscle, beta): implicated via orthology, IEA based on Mhc (Dme)
- tnnt2 (troponin T2, cardiac type): implicated via orthology, IEA based on TNNT2 (Hsa)
- LOC100495802 (myosin-4-like): implicated via orthology, IEA based on Mhc (Dme)
- prkcd (protein kinase C delta): marker via orthology, IEA based on Prkcd (Rno)

Further genes annotated to more specific terms (6):
ace vwf uts2 flnc kif20a uts2r

Disease: restrictive cardiomyopathy
An intrinsic cardiomyopathy characterized by impaired ventricular filling, with normal or decreased diastolic volume of either or both ventricles typically resulting from increased stiffness of the myocardium.
Identifier: DOID:397
Synonyms: constrictive cardiomyopathy; primary restrictive cardiomyopathy; RCM; restrictive cardiomyopathies
Parent terms: is a intrinsic cardiomyopathy
Child terms with annotated genes: familial restrictive cardiomyopathy 6 (1); hypertrophic cardiomyopathy 26 (1); familial restrictive cardiomyopathy 1 (1); familial restrictive cardiomyopathy 3 (1); endomyocardial fibrosis (5)
